Set: RNA polymerase III transcription factor complex (GO:0090576)
Species: Saccharomyces cerevisiae
Database: YeastEnrichr library GO Cellular Component 2018
Set type: genes annotated to a Gene Ontology cellular component

Genes (9):
BDP1, BRF1, SPT15, TFC1, TFC3, TFC4, TFC6, TFC7, TFC8
